# MAF (MAF bZIP transcription factor)

Organism: Homo sapiens
Source: ChEA3 tissue library, hematopoietic
Content: genes co-expressed with the factor in samples of this tissue

Co-expressed genes (300):
TCIM, CCL15-CCL14, STAB2, RAMP2, OIT3, KDR, FCN3, RELN, IL33, FCN2, AFP, IGF2, ALB, AC011513.3, PDE2A, NID1, AMBP, FABP1, TEK, GATA4, NPR1, A2M, FBXL7, CDH5, FLT4,
TSPAN18, SHC2, CLEC4M, AHSG, PLPP3, SLC7A8, PCDH12, F8, RAMP3, FGA, SELENOP, APLNR, LDB2, LGMN, CLDN5, CETP, CD163L1, PLVAP, ACKR5, RFPL4AP6, CLEC1B, HYAL2, MRC1, CCM2L, GC,
LILRB5, LYVE1, RASIP1, NR2F1, MTCO1P12, EPAS1, NRP2, FGG, FTH1P15, MARCO, TRAJ31, CCL14, TRAV38-1, HABP2, TRAV14DV4, ITGB7, SLC26A10P, SEMA5B, C1QC, DNASE1L3, CD5L, RCAN2, AC093063.2, EDNRB, TRBV12-4,
RP11-139E19.2, IGLV3-7, LSP1P3, UBE2QL1, RPL7AP61, DAB2, DLL4, PRSS48, DCHS1, GPATCH11P1, LRRC32, ECM1, NR2F2, RP11-407A16.1, C1QA, OR2A12, MAL2, OSBPL9P2, PCP4, SLCO2B1, NCKAP5, NOTCH4, LRIG3, UBE2V1P9, EEIG1,
VWA5B2, VCAM1, BHLHA15, UGT2B17, COL4A1, RP4-668E10.2, RP11-302B13.1, KIAA1217, IGLC1, C1QB, APOC3, TMEM37, DUSP5, HSPG2, SOCS3, TRAJ49, MLLT10, RP11-622A1.1, RNASE1, HSPA1A, HMGN2P15, NLRP7, SMTN, SCNN1B, SNX19P2,
PDIA3P2, AC255361.1, GDPD5, MMRN2, RP11-1217F2.1, GLMP, COL4A2, NOS3, FABP3, TIMD4, PSMB3P2, TMEM132E, GZMH, TINAGL1, TMIGD3, SLC25A5P1, WSCD1, AGAP13P, FBXO38, EHD3, SNX19P3, FOLR2, SPIC, CASKIN2, TGFBR2,
PSMD10P1, TXNDC5, PGA5, CLEC4G, IGLV2-14, GU182352.1, CAVIN2, HMOX1, LHX8, FCGRT, FLT1, RP11-609L3.1, MTND1P23, ZNF184, LIMS2, CMKLR1, CTSB, FGB, EXOC3L1, INS-IGF2, ETS1, XCL2, C11orf96, ERN1, GAS1,
IL32, RP11-529J17.3, RP11-151G12.2, THEMIS, FAM167B, BMPER, TRAC, ROBO4, IGLV2-11, GFRA2, PLTP, GIMAP8, AC110754.3, RAPGEF5, PPP1R12BP2, RP11-504P24.5, TNS2, FN3KRP, CLEC4GP1, SASH1, PDK4, EFNB1, ZFP36L1, ADM, ACP5,
MAGEB18, LEFTY2, HMGCS2, GIMAP1-GIMAP5, PRCP, CTC-498M16.3, POLH, GPX3, CTD-3018O17.6, JCHAIN, ITSN1, FAM13C, SEPTIN10, HMCN1, ENG, RPL31P3, CD3D, CXXC4, CCL13, ISCA1P4, ARHGAP23, INSIG2, RP11-481A20.8, CLEC3B, IGLL5,
CDAN1, RP5-1189B24.1, MTND4LP30, RP11-126O22.11, SERPINA7, RP11-126O22.10, CADM1, RP11-126O22.8, AQP7P4, LIPA, PKP2, VSIG4, RP11-126O22.9, CD4, NF1P10, RGL1, OR5AS1, ARHGEF15, GJA4, CTSL, RP11-32B5.4, CCL18, TIE1, CD28, LRRN4,
BATF, RP11-126O22.6, PRICKLE2, RPL23AP84, RP11-780M14.1, RP11-126O22.5, DNAJB1, MRPL22P1, POU3F1, ZNF28, RP3-406A7.5, GIMAP4, GDF2, RCHY1, TM4SF18, THOC2, ANXA5, OSBPL9, SGF29, ARPP21, CTC-505O3.1, SEPTIN14P17, MTCO3P22, SH3GL2, HSPA1B,
RP5-901A4.4, RP11-347C12.9, CLEC14A, ZBTB38, YBX1P3, SEMA4A, RP5-1025A1.2, TGFBR3, KB-1410C5.4, NUAK1, ADGRF5, UGT2B29P, CSTB, HECW2, SMPDL3A, TSPAN9, AOC3, MBIP, SYNDIG1, GPR108, CTB-133G6.1, C7, CXCR2P1, ADRA2B, GJA5
